# PMC4090731-bjc2014262x1.xls-Sheet1-CaSig3-HSF1 Positive HSF1

Organism: Homo sapiens
Source: Enrichr library Rummagene transcription factors
Set type: gene sets mined from supplementary tables of open-access papers
Resource: https://rummagene.com/

Genes (142):
ACD, SLC35F6, CDC73, CARS1, ITGB1BP1, CDH23, KIF21A, DGKE, YIF1B, ATXN10, MAPK14, VPS53, PDXK, ELL, GTF3C3, SF3B2, CIAO2B, BAG2, PTPRS, NUDC, SNAP29, ZNF451, HSPA4, GOT1, CREG1,
CCT5, RAD51C, PPME1, PLA2G6, B3GALNT2, MTHFD1L, LDLR, NUTF2, TIAL1, SLC12A4, MORC4, TM7SF3, KDF1, ASCC2, UBE2F, CDC6, SMARCD2, CKS1B, TTC7A, ZNF473, RRAD, BRMS1, GALNT16, WDR53, TM9SF4,
PPID, ERCC1, PSMB3, ACY1, MBD4, ATP2C1, UBE2D3, OAZ1, VRK3, EOGT, NUP93, PGK1, METTL8, GNAS, PAFAH1B1, MMP15, LONP1, MRPL21, GOLGA3, CCT7, PSMD3, ESR2, PRMT5, TIMM21, HSPA8,
COPA, HSPA9, MTDH, ITFG1, STIP1, MRPS23, CALM1, SRSF7, LZIC, CIAPIN1, TGM2, MMP11, STAU1, CTCF, ADCY9, PDE4DIP, LIAS, TSLIG3A, IRF3, FCGR2A, SLX9, CACYBP, GTPBP1, EXT1, BLVRB,
NCALD, PARD6A, CTNNBL1, IVNS1ABP, CNDP2, ANTXR1, PHF20, KCNC4, RPH3AL, ST7L, ZAN, RORA, NOB1, RANBP10, HSPB1, KPNA1, PMPCA, CENPT, LRRC59, CLIC4, ABCA7, RANGAP1, EWSR1, MRPL58, ACTN4,
XPNPEP3, CHCHD6, MRPL44, CPSF3, TBC1D1, SRP68, B4GALT1, PPP1R16B, UBQLN1, RTTN, SLC33A2, ING5, CACNB2, WNK1, WWC1, CCT6A, PTEN

Study: PMC4090731
